lipoprotein metabolic process
Bos taurus, Gene Ontology annotations

The chemical reactions and pathways involving any conjugated, water-soluble protein in which the covalently attached nonprotein group consists of a lipid or lipids.

Identifier: GO:0042157
Synonyms: lipoprotein metabolism
Parent terms: is a protein metabolic process
Child terms with annotated genes: lipoprotein biosynthetic process (10); lipoprotein catabolic process (5); lipoprotein modification (1)
Aspect: biological process
Evidence codes: IBA biological aspect of ancestor; IEA electronic annotation

Genes annotated directly (2):
- MTTP (microsomal triglyceride transfer protein): involved in, IBA
- OLR1 (oxidized low density lipoprotein receptor 1): involved in, IBA

Genes annotated directly: involved in, IEA (13):
APOLD1 APOA2 LOC515697 APOA5 APOC3 LOC512905 APOE APOA4 APOA1 LOC505078 LOC510193 A0ABI0NXU3 APOL6

Further genes annotated to more specific terms (15):
ZDHHC16, PPM1B, ABHD10, CTSD, SELENOK, PPM1A, ZDHHC21, CLIP3, APOC2, PPT1, NMT1, NMT2, C7H19orf67, LYPLA1, GLUL
